vesicle fusion to plasma membrane
Saccharomyces cerevisiae S288C, Gene Ontology annotations

Fusion of the membrane of a vesicle with the plasma membrane, thereby releasing its contents into the extracellular space.

Identifier: GO:0099500
Parent terms: is a vesicle fusion; is a exocytic process
Aspect: biological process
Evidence codes: IBA biological aspect of ancestor; IEA electronic annotation; IMP mutant phenotype; NAS non-traceable author statement

Genes annotated directly (8):
- BOI1 (Boi1p): involved in, IMP PMID:28751498; IBA; IEA
- BOI2 (Boi2p): involved in, IMP PMID:28751498; IBA; IEA
- NYV1 (Nyv1p): involved in, NAS PMID:19502581
- SEC9 (Sec9p): involved in, NAS PMID:19502581; NAS PMID:7954793
- SNC1 (SNAP receptor SNC1): involved in, NAS PMID:7954793
- SNC2 (SNAP receptor SNC2): involved in, NAS PMID:7954793
- SSO1 (syntaxin): involved in, NAS PMID:19502581; NAS PMID:7954793
- SSO2 (syntaxin): involved in, NAS PMID:7954793

Complexes and other annotated entities (5):
- Vesicular SNARE complex SSO1-SEC9-SNC2: involved in, NAS PMID:7954793
- Vesicular SNARE complex SSO2-SEC9-SNC1: involved in, NAS PMID:7954793
- Vesicular SNARE complex SSO1-SEC9-SNC1: involved in, NAS PMID:7954793
- Vacuolar SNARE complex SSO1-SEC9-NYV1: involved in, NAS PMID:19502581
- Vesicular SNARE complex SSO2-SEC9-SNC2: involved in, NAS PMID:7954793
